Organism: Homo sapiens
Source: Alliance of Genome Resources disease annotations
Evidence codes: IAGP association of genotype and phenotype

Associated genes (1):
- QRSL1 (glutaminyl-tRNA amidotransferase subunit QRSL1): implicated, IAGP

Disease: combined oxidative phosphorylation deficiency 40
A combined oxidative phosphorylation deficiency that has material basis in homozygous or compound heterozygous mutation in the QRSL1 gene on chromosome 6q21.
Identifier: DOID:0112117
Synonyms: COXPD40; QRSL1-related COXPD; QRSL1-RELATED DISORDER
Parent terms: is a autosomal recessive disease; is a combined oxidative phosphorylation deficiency
